Phenotype: Eye movement-induced pain
Species: Homo sapiens
Database: Human Phenotype Ontology gene annotations
Description: An unpleasant sensation characterized by physical discomfort (such as pricking, throbbing, or aching) localized to the eye that is worse in certain directions of gaze and during prolonged gaze holding.
Identifier: HP:0030857
Parent terms: is a Ocular pain

Genes with this phenotype in their diseases (5):
- AGBL1 (AGBL carboxypeptidase 1): Fuchs endothelial corneal dystrophy (ORPHA:98974, frequent)
- COL8A2 (collagen type VIII alpha 2 chain): Fuchs endothelial corneal dystrophy (ORPHA:98974, frequent)
- SLC4A11 (solute carrier family 4 member 11): Fuchs endothelial corneal dystrophy (ORPHA:98974, frequent)
- TCF4 (transcription factor 4): Fuchs endothelial corneal dystrophy (ORPHA:98974, frequent)
- ZEB1 (zinc finger E-box binding homeobox 1): Fuchs endothelial corneal dystrophy (ORPHA:98974, frequent)
